# positive regulation of binding (GO:0051099)

Organism: Mus musculus
Source: miEAA, GO Annotations indirect mature

microRNAs (7):
- mmu-miR-182-5p
- mmu-miR-466i-5p
- mmu-miR-466l-5p
- mmu-miR-653-5p
- mmu-miR-466k
- mmu-miR-466d-5p
- mmu-miR-124-3p
